Organism: Homo sapiens
Source: IntOGen compendium of mutational cancer drivers

Drivers (74):
- ACVR2A (activin A receptor type 2A): loss of function, (2% of 436 samples, TCGA_WXS_STAD)
- APC (APC regulator of Wnt signaling pathway): loss of function, (10% of 78 samples, CBIOP_WXS_EGC_TMUCIH_2015); (5% of 147 samples, CBIOP_WGS_STAD_ONCOSG_2018); 2 more
- AR (androgen receptor): activating, (7% of 147 samples, CBIOP_WGS_STAD_ONCOSG_2018); (4% of 436 samples, TCGA_WXS_STAD)
- ARID1A (AT-rich interaction domain 1A): loss of function, (19% of 78 samples, CBIOP_WXS_EGC_TMUCIH_2015); (8% of 147 samples, CBIOP_WGS_STAD_ONCOSG_2018); 2 more
- ARID1B (AT-rich interaction domain 1B): activating, (4% of 68 samples, PCAWG_WGS_STOMACH_ADENOCA)
- ARID2 (AT-rich interaction domain 2): loss of function, (3% of 147 samples, CBIOP_WGS_STAD_ONCOSG_2018); (4% of 436 samples, TCGA_WXS_STAD)
- ATM (ATM serine/threonine kinase): loss of function, (5% of 147 samples, CBIOP_WGS_STAD_ONCOSG_2018); (2% of 84 samples, ICGC_WXS_STAD_GACA_CN_2019)
- ATR (ATR checkpoint kinase): loss of function, (2% of 147 samples, CBIOP_WGS_STAD_ONCOSG_2018)
- BAP1 (BRCA1 associated deubiquitinase 1): loss of function, (1% of 147 samples, CBIOP_WGS_STAD_ONCOSG_2018)
- BCL9 (BCL9 transcription coactivator): loss of function, (3% of 68 samples, PCAWG_WGS_STOMACH_ADENOCA)
- BCLAF1 (BCL2 associated transcription factor 1): activating, (4% of 436 samples, TCGA_WXS_STAD)
- BCOR (BCL6 corepressor): loss of function, (4% of 436 samples, TCGA_WXS_STAD)
- BMPR1A (bone morphogenetic protein receptor type 1A): loss of function, (1% of 436 samples, TCGA_WXS_STAD)
- BRAF (B-Raf proto-oncogene, serine/threonine kinase): activating, (3% of 68 samples, PCAWG_WGS_STOMACH_ADENOCA)
- CACNA1D (calcium voltage-gated channel subunit alpha1 D): loss of function, (2% of 84 samples, ICGC_WXS_STAD_GACA_CN_2019)
- CASP8 (caspase 8): loss of function, (1% of 436 samples, TCGA_WXS_STAD)
- CD209 (CD209 molecule): activating, (8% of 84 samples, ICGC_WXS_STAD_GACA_CN_2019)
- CDH1 (cadherin 1): loss of function, (10% of 78 samples, CBIOP_WXS_EGC_TMUCIH_2015); (4% of 68 samples, PCAWG_WGS_STOMACH_ADENOCA) | activating, (6% of 436 samples, TCGA_WXS_STAD)
- CDH11 (cadherin 11): activating, (6% of 436 samples, TCGA_WXS_STAD)
- CDK12 (cyclin dependent kinase 12): loss of function, (3% of 68 samples, PCAWG_WGS_STOMACH_ADENOCA)
- CDKN2A (cyclin dependent kinase inhibitor 2A): activating, (2% of 147 samples, CBIOP_WGS_STAD_ONCOSG_2018); (3% of 68 samples, PCAWG_WGS_STOMACH_ADENOCA) | loss of function, (3% of 436 samples, TCGA_WXS_STAD)
- CSMD3 (CUB and Sushi multiple domains 3): activating, (18% of 78 samples, CBIOP_WXS_EGC_TMUCIH_2015); (22% of 436 samples, TCGA_WXS_STAD) | loss of function, (8% of 84 samples, ICGC_WXS_STAD_GACA_CN_2019); (13% of 68 samples, PCAWG_WGS_STOMACH_ADENOCA)
- CTNNB1 (catenin beta 1): activating, (5% of 147 samples, CBIOP_WGS_STAD_ONCOSG_2018); (7% of 68 samples, PCAWG_WGS_STOMACH_ADENOCA); 1 more
- EPHA3 (EPH receptor A3): loss of function, (2% of 147 samples, CBIOP_WGS_STAD_ONCOSG_2018)
- ERBB2 (erb-b2 receptor tyrosine kinase 2): activating, (7% of 147 samples, CBIOP_WGS_STAD_ONCOSG_2018); (4% of 68 samples, PCAWG_WGS_STOMACH_ADENOCA); 1 more
- ERBB3 (erb-b2 receptor tyrosine kinase 3): activating, (5% of 147 samples, CBIOP_WGS_STAD_ONCOSG_2018); (5% of 436 samples, TCGA_WXS_STAD)
- ERBB4 (erb-b2 receptor tyrosine kinase 4): activating, (8% of 436 samples, TCGA_WXS_STAD)
- FAT3 (FAT atypical cadherin 3): activating, (13% of 147 samples, CBIOP_WGS_STAD_ONCOSG_2018)
- FAT4 (FAT atypical cadherin 4): activating, (16% of 436 samples, TCGA_WXS_STAD)
- FBXW7 (F-box and WD repeat domain containing 7): loss of function, (5% of 147 samples, CBIOP_WGS_STAD_ONCOSG_2018)
- GSK3B (glycogen synthase kinase 3 beta): loss of function, (1% of 147 samples, CBIOP_WGS_STAD_ONCOSG_2018)
- IL7R (interleukin 7 receptor): activating, (4% of 68 samples, PCAWG_WGS_STOMACH_ADENOCA)
- ITGAV (integrin subunit alpha V): loss of function, (6% of 78 samples, CBIOP_WXS_EGC_TMUCIH_2015)
- KDM6A (lysine demethylase 6A): loss of function, (3% of 78 samples, CBIOP_WXS_EGC_TMUCIH_2015)
- KMT2C (lysine methyltransferase 2C): loss of function, (13% of 84 samples, ICGC_WXS_STAD_GACA_CN_2019)
- KMT2D (lysine methyltransferase 2D): loss of function, (4% of 84 samples, ICGC_WXS_STAD_GACA_CN_2019); (4% of 68 samples, PCAWG_WGS_STOMACH_ADENOCA); 1 more
- KRAS (KRas proto-oncogene, GTPase): activating, (8% of 78 samples, CBIOP_WXS_EGC_TMUCIH_2015); (6% of 147 samples, CBIOP_WGS_STAD_ONCOSG_2018); 2 more
- LRP1B (LDL receptor related protein 1B): loss of function, (15% of 78 samples, CBIOP_WXS_EGC_TMUCIH_2015) | activating, (12% of 68 samples, PCAWG_WGS_STOMACH_ADENOCA)
- MAP2K7 (mitogen-activated protein kinase kinase 7): loss of function, (3% of 436 samples, TCGA_WXS_STAD)
- NBEA (neurobeachin): activating, (8% of 78 samples, CBIOP_WXS_EGC_TMUCIH_2015)
- NCOA2 (nuclear receptor coactivator 2): activating, (3% of 147 samples, CBIOP_WGS_STAD_ONCOSG_2018)
- NF1 (neurofibromin 1): loss of function, (6% of 147 samples, CBIOP_WGS_STAD_ONCOSG_2018)
- NIN (ninein): loss of function, (3% of 436 samples, TCGA_WXS_STAD)
- NRG1 (neuregulin 1): activating, (5% of 78 samples, CBIOP_WXS_EGC_TMUCIH_2015)
- NTRK3 (neurotrophic receptor tyrosine kinase 3): activating, (4% of 84 samples, ICGC_WXS_STAD_GACA_CN_2019)
- PBRM1 (polybromo 1): loss of function, (3% of 436 samples, TCGA_WXS_STAD)
- PIK3CA (phosphatidylinositol-4,5-bisphosphate 3-kinase catalytic subunit alpha): activating, (13% of 78 samples, CBIOP_WXS_EGC_TMUCIH_2015); (5% of 147 samples, CBIOP_WGS_STAD_ONCOSG_2018); 2 more
- PIK3R1 (phosphoinositide-3-kinase regulatory subunit 1): activating, (5% of 78 samples, CBIOP_WXS_EGC_TMUCIH_2015) | loss of function, (1% of 436 samples, TCGA_WXS_STAD)
- PPP3CA (protein phosphatase 3 catalytic subunit alpha): loss of function, (2% of 436 samples, TCGA_WXS_STAD)
- PREX2 (phosphatidylinositol-3,4,5-trisphosphate dependent Rac exchange factor 2): activating, (8% of 78 samples, CBIOP_WXS_EGC_TMUCIH_2015)
- PRKCB (protein kinase C beta): activating, (2% of 436 samples, TCGA_WXS_STAD)
- PTEN (phosphatase and tensin homolog): loss of function, (3% of 436 samples, TCGA_WXS_STAD)
- PTPRT (protein tyrosine phosphatase receptor type T): activating, (5% of 84 samples, ICGC_WXS_STAD_GACA_CN_2019)
- PWWP2A (PWWP domain containing 2A): loss of function, (1% of 147 samples, CBIOP_WGS_STAD_ONCOSG_2018)
- RB1 (RB transcriptional corepressor 1): loss of function, (3% of 78 samples, CBIOP_WXS_EGC_TMUCIH_2015)
- RECQL4 (RecQ like helicase 4): loss of function, (2% of 84 samples, ICGC_WXS_STAD_GACA_CN_2019)
- RELA (RELA proto-oncogene, NF-kB subunit): loss of function, (7% of 68 samples, PCAWG_WGS_STOMACH_ADENOCA)
- RHOA (ras homolog family member A): activating, (2% of 147 samples, CBIOP_WGS_STAD_ONCOSG_2018); (5% of 436 samples, TCGA_WXS_STAD)
- RNF43 (ring finger protein 43): loss of function, (5% of 147 samples, CBIOP_WGS_STAD_ONCOSG_2018); (2% of 436 samples, TCGA_WXS_STAD)
- ROS1 (ROS proto-oncogene 1, receptor tyrosine kinase): activating, (8% of 78 samples, CBIOP_WXS_EGC_TMUCIH_2015)
- SETD1B (SET domain containing 1B, histone lysine methyltransferase): loss of function, (2% of 84 samples, ICGC_WXS_STAD_GACA_CN_2019)
- SMAD4 (SMAD family member 4): loss of function, (5% of 78 samples, CBIOP_WXS_EGC_TMUCIH_2015); (5% of 147 samples, CBIOP_WGS_STAD_ONCOSG_2018) | activating, (7% of 68 samples, PCAWG_WGS_STOMACH_ADENOCA); (6% of 436 samples, TCGA_WXS_STAD)
- SMARCA4 (SWI/SNF related BAF chromatin remodeling complex subunit ATPase 4): activating, (10% of 147 samples, CBIOP_WGS_STAD_ONCOSG_2018)
- TET1 (tet methylcytosine dioxygenase 1): loss of function, (6% of 78 samples, CBIOP_WXS_EGC_TMUCIH_2015)
- TGFBR2 (transforming growth factor beta receptor 2): activating, (1% of 147 samples, CBIOP_WGS_STAD_ONCOSG_2018)
- TOP2A (DNA topoisomerase II alpha): activating, (1% of 436 samples, TCGA_WXS_STAD)
- TP53 (tumor protein p53): loss of function, (36% of 78 samples, CBIOP_WXS_EGC_TMUCIH_2015); (41% of 147 samples, CBIOP_WGS_STAD_ONCOSG_2018); 3 more
- TRIM49C (tripartite motif containing 49C): activating, (3% of 436 samples, TCGA_WXS_STAD)
- TSC1 (TSC complex subunit 1): loss of function, (4% of 147 samples, CBIOP_WGS_STAD_ONCOSG_2018)
- TSC2 (TSC complex subunit 2): ambiguous mode, (2% of 436 samples, TCGA_WXS_STAD)
- U2AF1 (U2 small nuclear RNA auxiliary factor 1): activating, (2% of 147 samples, CBIOP_WGS_STAD_ONCOSG_2018)
- UBR5 (ubiquitin protein ligase E3 component n-recognin 5): loss of function, (3% of 147 samples, CBIOP_WGS_STAD_ONCOSG_2018); (3% of 68 samples, PCAWG_WGS_STOMACH_ADENOCA)
- ZCCHC8 (zinc finger CCHC-type containing 8): activating, (3% of 78 samples, CBIOP_WXS_EGC_TMUCIH_2015)
- ZNF814 (zinc finger protein 814): activating, (14% of 84 samples, ICGC_WXS_STAD_GACA_CN_2019)

Gene list: Driver genes in STAD
Parent terms: is a Cancer driver genes, all tumour types
